Organism: Rattus norvegicus
Source: Gene Ontology annotations
Aspect: molecular function
Evidence codes: ISO sequence orthology

Genes annotated directly (1):
- Cdkn1b: enables, ISO

Further genes annotated to more specific terms (46):
Hexim1, Ccnc, Ccng1, Ccnt2, Ccnd1, Mnat1, Cks2, Ccnb3, Cdkn1a, Ccnk, Ccnd3, Cks1l, Casp3, Ccnf, Cdkn2b, Cdk5r2, Ccnq, Ccnd2, Sap30bp, Ccna1, Ccnl1, LOC120102505, Ccnt1, Ccno, Ankrd42,
Ccni, Cdk5r1, Inca1, Hexim2, Cdkn2d, Ccnh, Ccnb1, Ccna2, Ccne1, Cks1b, Ccnjl, Cdkn2a, Ccne2, Cks2l1, Ccnb2, Cdkn1c, Cnppd1, Ccnl2, Cdkn2c, Kat2b, Ccny

GO term: cyclin-dependent protein kinase regulator activity
Modulation of the activity of the enzyme cyclin-dependent protein kinase activating kinase.
Identifier: GO:0019914
Parent terms: is a protein kinase regulator activity
Child terms with annotated genes: cyclin-dependent protein serine/threonine kinase regulator activity (47)
